Organism: Homo sapiens
Source: ChEA3 tissue library, lymphatic
Content: genes co-expressed with the factor in samples of this tissue

Co-expressed genes (300):
RP5-862P8.2, SLC11A2, VGLL1, ARID3A, PLS1, PRSS22, SOCS7, STK24, GRHL3, UPK1B, TRIM33, CRKL, TOX3, PLEKHG6, UPK2, SPINT1, CERS3, NEBL, ZDHHC5, MICALL1, MBNL3, HOXA13, SACK1B, GFPT1, MAVS,
FERMT1, ZBTB39, ELF5, POU2F1, AC091492.2, TMPRSS13, CTAGE3P, CD24, MAGEA5P, HDAC1P1, ADAM10, NECTIN4, CSPP1, BNIP3P24, GPR15LG, OLR1, DIPK2A, ZNF486, ZNF750, HYAL6P, NIPA2P2, RP11-42L13.3, RP11-557C9.1, CHIAP3, SLC39A2,
FREM2, PI4KAP2, GUCA2A, S100G, CTD-2269E23.3, PRLR, NUFIP2, ELF3, RP3-377O6.2, CRH, RPRD2, HTT, RP11-138C24.2, BRWD3, CYCSP6, CTC-339O9.2, MAGEA8, AL022344.2, SOX14, BMP3, AP000705.6, RP11-601H16.1, RP11-643A5.1, TCF20, IGFBP3,
CTC-559E9.13, AMOT, ATG3P1, FAHD2P1, FOXK1, TDRD1, KRT20, RP11-143H17.1, FAM3B, RP11-42L13.2, ANAPC1, SGPP2, PTPRR, BAZ2A, ICE1, MAN1A2, ACOX1, EDEM1, RP5-1173P7.1, MTND1P21, HAVCR1, PCDH10, CHD8, RP11-84C10.1, ATP7B,
SCNN1G, PTBP3, FZD5, SLC36A1, TMEM64, PSORS1C2, SKP2, SP6, ACE2, DHRS2, CST6, CAPN7, RP11-384L8.2, AC008132.14, GRHL1, RP4-591B8.3, PLA2G2F, AMMECR1LP1, NF1P11, RP11-100E13.3, RP11-536C10.26, RP11-959I15.1, FBXO34, ADGRF4, ZNF619P1,
SMIM22, SAMD12, CHCHD3P2, HS6ST3, CDCA4P4, TMEM45B, ACER2, PSCA, CEACAMP5, NOL9, CAMK1D, EPHB3, SEMA4D, ZNF585B, SLC52A3, HSD17B1, RP11-288C17.3, AFF1, PATJ, UBXN7, DLGAP1, LMBRD2, POGK, ABCA12, ZNF91,
NF1, ZNF217, KRT19, FAM8A4P, TNKS2, PGCKA1, SLC7A15P, CACUL1, ASIC5, NIPA1, CYP2J2, SUDS3, CTD-2138O14.1, ATXN1, PWWP2A, SETD1B, DTX4, TADA2B, PADI3, RALGAPA2, UGGT1, ZNF286A, CFAP157, RP11-973N13.2, MYCL,
C7orf33, NFYAP1, NAA25, RP11-30B1.1, RP11-184J23.2, VSIG2, GSK3B, ZNF592, EVPL, NIPAL1, CHD6, GATAD2A, PPP1R14D, DCAF5, CYP4Z2P, BRAF, AEBP2, MYCBPAP, CNOT1, RPL23AP92, DENND4C, SKIL, ZXDC, RNF216, RP11-56H7.2,
RPL7L1P2, SLC49A4, ARFGEF1, GPD1L, SLC23A2, MORF4L1P7, NECTIN1, SETD5, TBL1X, MGAT5, AFG2B, TRAK1, MAP3K9, RPS20P23, MTMR3, SMCR8, ABCC1, RPS7P11, GAPDHP49, PAFAH1B1, GNE, TUBB8P1, DGKE, VAV3, ZDHHC18,
UBN1, RP11-473O4.1, PPARG, TFRC, MGA, MRPL57P1, UPK3B, SEMA4B, MSL2, RPL31P20, HMGCS2, FXYD3, CTB-179I1.3, QSER1, NOP56P2, ITGB6, ACKR2, GRB7, TP53I11, RP11-288C17.1, KCNK5, ANGPT4, PCDH20, HDAC4, ZNF641,
MYO5B, OXSR1, CD2AP, PLAG1, PUM2, ETV3, HUWE1, CHST11, EFR3A, ZNF440, LIPG, CTAGE15, PLPP2, KIF13B, RP11-424M22.1, NBPF22P, EPCAM, CTD-2554C21.1, CTD-2299E8.1, SLC60A2, KRT80, PHF12, RP3-389A20.5, SCAF8, IGSF3,
HOMER1, NDUFS5P4, ATXN1L, TGFBRAP1, NIPAL4, SLC30A2, TREML2, UBR5, DSTYK, AXDND1, ALG9, RP11-611O2.6, NPY4R2, RBM33, PRR15, CDK13, GSTO2, RP13-157F18.2, WIPF2, STAM2, RBM12, ERMP1, ELF4, RP11-577N1.2, TLR7

Transcription factor: HIC2 (HIC ZBTB transcriptional repressor 2)
